Organism: Rattus norvegicus
Source: miEAA, GO Annotations indirect mature

microRNAs (1):
- rno-miR-130b-3p

microRNA set: regulation of necroptotic process (GO:0060544)
